Organism: Arabidopsis thaliana
Source: Gene Ontology annotations
Aspect: biological process
Evidence codes: IBA biological aspect of ancestor

Genes annotated directly (2):
- BETA-OHASE 1 (beta-hydroxylase 1): involved in, IBA
- BETA-OHASE 2 (beta-carotene hydroxylase 2): involved in, IBA

Further genes annotated to more specific terms (14):
- CCD1 (carotenoid cleavage dioxygenase 1)
- CCD7 (carotenoid cleavage dioxygenase 7)
- CCD8 (carotenoid cleavage dioxygenase 8)
- NCED2 (nine-cis-epoxycarotenoid dioxygenase 2)
- NCED3 (nine-cis-epoxycarotenoid dioxygenase 3)
- NCED4 (nine-cis-epoxycarotenoid dioxygenase 4)
- NCED5 (nine-cis-epoxycarotenoid dioxygenase 5)
- NCED6 (nine-cis-epoxycarotenoid dioxygenase 6)
- NCED9 (nine-cis-epoxycarotenoid dioxygenase 9)
- PDS3 (phytoene desaturase 3)
- PSY (PHYTOENE SYNTHASE)
- RIF10 (polyribonucleotide nucleotidyltransferase)
- Z-ISO (15-cis-zeta-carotene isomerase)
- ZDS (zeta-carotene desaturase)

GO term: carotene metabolic process
The chemical reactions and pathways involving carotenes, hydrocarbon carotenoids.
Identifier: GO:0016119
Synonyms: carotene metabolism
Parent terms: is a terpene metabolic process
Child terms with annotated genes: carotene biosynthetic process (5); carotene catabolic process (9); beta-carotene metabolic process (1)
